# ribosomal large subunit assembly

Organism: Schizosaccharomyces pombe
Source: Gene Ontology annotations
Aspect: biological process
Evidence codes: IBA biological aspect of ancestor; IEA electronic annotation; ISO sequence orthology; ISS sequence or structural similarity

The aggregation, arrangement and bonding together of constituent RNAs and proteins to form the large ribosomal subunit.

Genes annotated directly (5):
- brx1 (ribosome biogenesis protein brx1): involved in, IBA; IEA
- dhm1 (ankyrin repeat-containing protein): involved in, ISO PMID:41909949
- mdn1 (midasin): involved in, IEA; IBA
- SPOM_SPCC63.06 (WD repeat-containing protein): involved in, ISO PMID:41909949
- rrp16 (rRNA processing protein Rrp16): involved in, ISS; IBA

Genes annotated directly: involved in, IBA (5):
mrm2 rpl501 mrm202 rsa4 rpl502

Genes annotated directly: involved in, IEA (4):
- mrt4 (mRNA turnover and ribosome assembly protein Mrt4)
- rpl1201 (60S ribosomal protein uL11)
- rpf2 (Brix domain-containing protein Rpf2)
- rpl1202 (60S ribosomal protein uL11)

Further genes annotated to more specific terms (39):
acl4, erb1, grn1, has1, hpm1, llp1, mak16, mam33, mrm1, mtg1, mtg2, nip7, nog1, nop16, nop52, nsa2, ppp1, rix7, rlp24, rlp7, rpf1, rpl2501, rpl2502, rrb1, rrg9,
rsa1, rsa3, spb1, SPOM_SPAC1B9.03C, SPOM_SPAC3F10.16C, SPOM_SPAC8F11.04, SPOM_SPBC15D4.11C, SPOM_SPBC17A3.06, SPOM_SPCC1827.05C, sqt1, tif6, trm401, trm402, ytm1

Identifier: GO:0000027
Parent terms: is a protein-RNA complex assembly; part of ribosome assembly; part of ribosomal large subunit biogenesis
Child terms with annotated genes: cytosolic large ribosomal subunit assembly (16); assembly of large subunit precursor of preribosome (23); mitochondrial large ribosomal subunit assembly (9)
